Organism: Homo sapiens
Source: Harmonizome dataset HMDB Metabolites of Enzymes
Set type: metabolite
Association: protein-metabolite associations by manual literature curation
Measurement: association by literature curation

Genes (39):
B3GALT5, B3GNT5, CD1A, CD1B, CD1C, CD1D, CD1E, CPTP, GBA2, GBGT1, GLTP, GLTPD2, GM2A, GPAA1, LBP, NPC2, PIGA, PIGB, PIGC, PIGF, PIGG, PIGH, PIGK, PIGL, PIGM,
PIGN, PIGO, PIGP, PIGQ, PIGS, PIGT, PIGU, PIGV, PIGW, PIGX, PIGY, PIGZ, PLEKHA8, PLEKHA8P1

Gene set: Ganglioside GT1b (d18:1/24:1(15Z))
Link: http://www.hmdb.ca/metabolites/HMDB11988
